# GOBP_PROTEIN_TARGETING

Organism: Mus musculus
Source: MSigDB 2026.2.Mm, GO biological process

protein targeting

Members (237):
Actr3 Adora1 Akt2 Ank3 Ankrd13c Ap1s3 Ap3b1 Ap3d1 Ap4b1 Ap4m1 Aqp11 Arl6 Arl6ip1 Arpc2 Arxes1 Arxes2 Ate1 Atg14 Bag6 Becn1 Bloc1s6 C2cd5 Cacnb1 Cacnb3 Cacng2
Cacng3 Ccl2 Cdk5 Cdk5r1 Cemip Chm Chml Chp1 Cib1 Clu Cwh43 Dmtn Dusp18 Dusp21 Edem1 Erbb2 Erbin Exoc4 Fbxo30 Folr1 Folr2 Foxk2 Fyn Gbp2 Gbp5
Gcc2 Gdi1 Get1 Get3 Get4 Gga3 Gipc1 Glp1r Gm24105 Gm24576 Gnptab Golga7 Golga7b Golph3 Golph3l Grin2a Hacl1 Hap1 Hdac6 Herpud1 Hgs Hpca Hps4 Hras Hspa5
Hspa8 Igf2r Igtp Inpp5k Irgm1 Irgm2 Itgam Itgb1bp1 Kat5 Kcmf1 Kcnb1 Kcne1 Kcnq3 Lamp2 Laptm5 Large1 Lhcgr Lonp2 Lypla1 Lyset M6pr Macf1 Man1a Micall1 Mief1
Mief2 Mlph Mon1a Mon1b Mon2 Mtcl1 Myo1c Myo6 Naca Nacad Nbea Nbr1 Ncf1 Ncoa4 Ndp Nedd4 Nlgn1 Nucb1 Nup54 Oga Ogt Os9 Pak1 Pan3 Pard3
Pdzk1 Pex1 Pex16 Pex19 Pex5 Pex6 Pex7 Pick1 Pik3c3 Pik3r4 Pikfyve Pml Ppp1r3c Prnp Rab3ip Rab7 Rabgef1 Rabggtb Rhod Rn7s6 Rpl11 Rtp1 Rtp2 Rtp3 Rtp4
Scarb2 Sec61a1 Sec61a2 Sec61b Sec61g Sec62 Sec63 Sgta Sgtb Slc1a1 Smurf1 Snx16 Sorl1 Sort1 Spcs1 Spcs2 Spcs3 Sqstm1 Srp14 Srp19 Srp54a Srp54c Srp68 Srp72 Srp9
Srpra Srprb Ssr3 Stom Stx2 Stxbp4 Syngr1 Syngr2 Synj2bp Tcaf1 Tcaf2 Tcaf3 Tent2 Tomm20 Tomm20l Trak1 Trak2 Tram1 Tram1l1 Tram2 Ubl4a Ubr4 Usp17le Vps37a Vps37b
Vps37c Vps37d Vps41 Vps4a Vps51 Vps52 Vps53 Vps54 Vps8 Yif1b Ywhab Ywhae Ywhag Ywhaq Ywhaz Zdhhc1 Zdhhc11 Zdhhc12 Zdhhc14 Zdhhc15 Zdhhc18 Zdhhc19 Zdhhc2 Zdhhc20 Zdhhc21
Zdhhc22 Zdhhc23 Zdhhc24 Zdhhc3 Zdhhc4 Zdhhc6 Zdhhc7 Zdhhc9 Zfand2a Zfand2b Zfand6 Zfyve16

Exact source: GO:0006605
